Exc L5-6 FEZF2 SH2D1B - Brain
Homo sapiens, Enrichr library HuBMAP ASCTplusB augmented 2022

Set type: marker genes of a cell type
Resource: https://hubmapconsortium.github.io/ccf-asct-reporter/

Genes (104):
AC013461.1, ACO1, ACTN1, ACTN4, ADAMTSL1, AFAP1L1, ANO10, ANO6, ANOS2P, ANXA4, ARSJ, ASAP2, ASPH, ATL3, AVEN, CAPN2, CASP7, CAST, CAV2, CCNYL1, CD109, CDH2, COPB2, CPD, CRIM1,
CTTN, CUL4A, DCBLD1, DDX3Y, DHX32, DNMBP, ECE1, EFNB2, EHD2, EIF1AY, EIF2AK4, EIF2B2, EOGT, ERGIC1, ERLIN1, ESYT2, EXT1, FAM114A1, FAT1, FHL2, FLNB, FN1, FRMD6, GALNS, HDLBP,
IGF2R, ITGA3, ITPRID2, KANK2, KDM5D, KIF1C, MCFD2, MEIS2, MYH9, NCKAP1, NLGN4Y, NQO1, OSBP, OSMR, PALLD, PAPSS2, PARVA, PCYT1A, PDLIM5, PLOD2, PPIC, PRKY, PTPN1, PTPN21, PTPRG,
PVR, QSOX1, RBMS2, REXO2, RPS4Y1, SEC24D, SHC1, SIL1, SLC25A43, SLC9D1, SMAD3, STX2, SVIL, TMEM43, TMSB4Y, TNIP1, TNKS, TPM4, TRIM25, TXLNGY, UBE3C, USP9Y, UTY, VAMP3, VCL,
WASHC2C, WIPI1, ZDHHC5, ZFY
